Compound: GW301888X
Species: Homo sapiens
Database: Probes & Drugs

Targets (6):
- CDC42 (cell division cycle 42): inhibitor; biochemical pActivity 5.75
- EGFR (epidermal growth factor receptor): inhibitor; biochemical pActivity 7.72
- ERBB3 (erb-b2 receptor tyrosine kinase 3): inhibitor; biochemical pActivity 5.99
- NNT (nicotinamide nucleotide transhydrogenase): inhibitor; biochemical pActivity 5.81
- RAB5C (RAB5C, member RAS oncogene family): inhibitor; biochemical pActivity 6.22
- RIPK2 (receptor interacting serine/threonine kinase 2): inhibitor; biochemical pActivity 6.88
